Set: EGFR interacts with phospholipase C-gamma
Species: Homo sapiens
Database: Harmonizome dataset Reactome Pathways 2024
Link: https://reactome.org/PathwayBrowser/#/R-HSA-212718
Set type: pathway
Association: protein-pathway associations from curated pathways
Measurement: association by literature curation

Genes (9):
- AREG (amphiregulin)
- BTC (betacellulin)
- EGF (epidermal growth factor)
- EGFR (epidermal growth factor receptor)
- EPGN (epithelial mitogen)
- EREG (epiregulin)
- HBEGF (heparin binding EGF like growth factor)
- PLCG1 (phospholipase C gamma 1)
- TGFA (transforming growth factor alpha)
